Organism: Homo sapiens
Source: Harmonizome dataset Pathway Commons Protein-Protein Interactions
Set type: interacting protein
Association: protein-protein associations from low-throughput or high-throughput protein-protein interaction data
Measurement: association by data aggregation

Genes (9):
- ABCC1 (ATP binding cassette subfamily C member 1 (ABCC1 blood group))
- GNA13 (G protein subunit alpha 13)
- GNAI1 (G protein subunit alpha i1)
- GNAQ (G protein subunit alpha q)
- MAPK1 (mitogen-activated protein kinase 1)
- MAPK14 (mitogen-activated protein kinase 14)
- MAPK3 (mitogen-activated protein kinase 3)
- MAPK8 (mitogen-activated protein kinase 8)
- RHOA (ras homolog family member A)

Gene list: S1PR2
sphingosine-1-phosphate receptor 2. This gene encodes a member of the G protein-coupled receptors, as well as the EDG family of proteins. This protein participates in sphingosine 1-phosphate-induced cell proliferation, survival, and transcriptional activation [provided by RefSeq, Jul 2008] (NCBI Entrez Gene Database, 9294)
Link: http://www.ncbi.nlm.nih.gov/gene/9294
